Thoracic hypoplasia
Homo sapiens, DisGeNET, all sources

UMLS: C1837482
Class: Congenital Abnormality

Score 0.1 to 0.3 (32):
CFAP410, COL11A1, COL11A2, CRMP1, SLC26A2, EVC, FLNB, MTOR, GBA1, HSD17B4, HSPG2, MATN3, MUSK, DDR2, PIK3C2A, SNRPB, SOX9, TRIP11, KIAA0586, KIAA0753, GNE, IFT172, IFT81, DYNC2LI1, FAM20C,
WDR19, DYNC2H1, CSPP1, SLC10A7, IFT43, BMPER, TAPT1
